popliteal pterygium syndrome
Mus musculus, Alliance of Genome Resources disease annotations

A syndrome characterized by abnormal development of the face, skin and genitals. Clinical expressions of the disease include cleft lip, with or without cleft palate, contractures of the lower extremities, abnormal external genitalia, syndactyly of fingers and/or toes, and a pyramidal skin fold over the hallux nail. It has material basis in mutations in the IRF6 gene on chromosome 1.

Identifier: DOID:0060055
Synonyms: cleft lip-palate, paramedian mucous cysts of the lower lip, popliteal pterygium, digital and genital anomalies; facio-genito-popliteal syndrome; faciogenitopopliteal syndrome; popliteal web syndrome; PPS
Parent terms: is a autosomal dominant disease; is a syndactyly; is a cleft palate; is a Urogenital Abnormalities; is a Lower Extremity Deformities, Congenital; is a Eye Abnormalities; is a cleft lip
Evidence codes: IEA electronic annotation; TAS traceable author statement

Associated genes (3):
- Irf6 (interferon regulatory factor 6): implicated, TAS (Irf6<tm1Mjd>) PMID:17041603; TAS (Irf6<Gt(OST398253)Lex>) PMID:17041601 | implicated via orthology, IEA based on IRF6 (Hsa)
- Ripk4 (receptor-interacting serine-threonine kinase 4): implicated via orthology, IEA based on RIPK4 (Hsa) | implicated, TAS (Ripk4<tm1Pmh>) PMID:22197488; TAS (Ripk4<tm1Pmh>) PMID:22197489
- Chuk (conserved helix-loop-helix ubiquitous kinase): implicated via orthology, IEA based on CHUK (Hsa)
